size of nucleolus: decreased
Saccharomyces cerevisiae S288C, Saccharomyces Genome Database phenotype annotations

The size of the nucleolus.

Genes whose perturbation gives this phenotype (253):
- ABD1: conditional, systematic mutation set, elevated temperature (37°C) PMID:23962978
- ACE2 (DNA-binding transcription factor ACE2): null, systematic mutation set PMID:23962978
- AEP2: null, systematic mutation set PMID:23962978
- AIT1: null, systematic mutation set PMID:23962978
- ALA1: conditional, systematic mutation set, elevated temperature (37°C), high confidence candidate PMID:23962978
- ALE2: null, systematic mutation set PMID:23962978
- ALT1 (alanine transaminase ALT1): null, systematic mutation set PMID:23962978
- APN2: null, systematic mutation set PMID:23962978
- ARC15: conditional, systematic mutation set, elevated temperature (37°C), high confidence candidate PMID:23962978
- ARP2: conditional, systematic mutation set, elevated temperature (37°C) PMID:23962978
- ASN1: null, systematic mutation set PMID:23962978
- ATP11: null, systematic mutation set PMID:23962978
- AVL9: null, systematic mutation set PMID:23962978
- BCP1: conditional, systematic mutation set, elevated temperature (37°C) PMID:23962978
- BET1: conditional, systematic mutation set, elevated temperature (37°C) PMID:23962978
- BMS1: conditional, systematic mutation set, elevated temperature (37°C) PMID:23962978
- BOS1: conditional, systematic mutation set, elevated temperature (37°C), high confidence candidate PMID:23962978
- CAF40: null, systematic mutation set PMID:23962978
- CCA1 (tRNA adenylyltransferase): conditional, systematic mutation set, elevated temperature (37°C), high confidence candidate PMID:23962978
- CDC1: conditional, systematic mutation set, elevated temperature (37°C) PMID:23962978
- CDC123: conditional, systematic mutation set, elevated temperature (37°C), high confidence candidate PMID:23962978
- CDC21: conditional, systematic mutation set, elevated temperature (37°C), high confidence candidate PMID:23962978
- CDC33: conditional, systematic mutation set, elevated temperature (37°C) PMID:23962978
- CDC36: conditional, systematic mutation set, elevated temperature (37°C), high confidence candidate PMID:23962978
- CDC48 (AAA family ATPase CDC48): conditional, systematic mutation set, elevated temperature (37°C), high confidence candidate PMID:23962978
- CDC5: conditional, systematic mutation set, elevated temperature (37°C) PMID:23962978
- CDC60: conditional, systematic mutation set, elevated temperature (37°C), high confidence candidate PMID:23962978
- CEG1: conditional, systematic mutation set, elevated temperature (37°C), high confidence candidate PMID:23962978
- CFT2: conditional, systematic mutation set, elevated temperature (37°C) PMID:23962978
- CHA4: null, systematic mutation set PMID:23962978
- CNS1: conditional, systematic mutation set, elevated temperature (37°C) PMID:23962978
- COG2: conditional, systematic mutation set, elevated temperature (37°C), high confidence candidate PMID:23962978
- COG6: null, systematic mutation set PMID:23962978
- COP1: conditional, systematic mutation set, elevated temperature (37°C) PMID:23962978
- COX5A: null, systematic mutation set PMID:23962978
- COX7: null, systematic mutation set PMID:23962978
- CPA2: null, systematic mutation set PMID:23962978
- CRZ1 (DNA-binding transcription factor CRZ1): null, systematic mutation set PMID:23962978
- CWC2: conditional, systematic mutation set, elevated temperature (37°C) PMID:23962978
- DAL2: null, systematic mutation set PMID:23962978
- DBF20: null, systematic mutation set PMID:23962978
- DED1 (DEAD-box ATP-dependent RNA helicase DED1): conditional, systematic mutation set, elevated temperature (37°C) PMID:23962978
- DFR1: conditional, systematic mutation set, elevated temperature (37°C) PMID:23962978
- DIM1: conditional, systematic mutation set, elevated temperature (37°C), high confidence candidate PMID:23962978
- DPM1: conditional, systematic mutation set, elevated temperature (37°C), high confidence candidate PMID:23962978
- EFM6: null, systematic mutation set PMID:23962978
- EGH1 (hydrolase): null, systematic mutation set PMID:23962978
- ELP6: null, systematic mutation set PMID:23962978
- ENP1: conditional, systematic mutation set, elevated temperature (37°C) PMID:23962978
- ERG26: conditional, systematic mutation set, elevated temperature (37°C) PMID:23962978
- ERG8: conditional, systematic mutation set, elevated temperature (37°C), high confidence candidate PMID:23962978
- ERO1: conditional, systematic mutation set, elevated temperature (37°C), high confidence candidate PMID:23962978
- ESA1: conditional, systematic mutation set, elevated temperature (37°C), high confidence candidate PMID:23962978
- EXO70: conditional, systematic mutation set, elevated temperature (37°C), high confidence candidate PMID:23962978
- FAL1: conditional, systematic mutation set, elevated temperature (37°C) PMID:23962978
- FCP1: conditional, systematic mutation set, elevated temperature (37°C) PMID:23962978
- FRQ1: conditional, systematic mutation set, elevated temperature (37°C) PMID:23962978
- FTR1 (high-affinity iron permease FTR1): null, systematic mutation set PMID:23962978
- GAA1: conditional, systematic mutation set, elevated temperature (37°C) PMID:23962978
- GAB1: conditional, systematic mutation set, elevated temperature (37°C) PMID:23962978
- GCD10 (tRNA 1-methyladenosine methyltransferase subunit GCD10): conditional, systematic mutation set, elevated temperature (37°C) PMID:23962978
- GCD14: conditional, systematic mutation set, elevated temperature (37°C) PMID:23962978
- GCR2: null, systematic mutation set PMID:23962978
- GDI1: conditional, systematic mutation set, elevated temperature (37°C) PMID:23962978
- GFA1: conditional, systematic mutation set, elevated temperature (37°C) PMID:23962978
- GIS3: null, systematic mutation set PMID:23962978
- GLC8: null, systematic mutation set PMID:23962978
- GLE1 (nucleoporin GLE1): conditional, systematic mutation set, elevated temperature (37°C), high confidence candidate PMID:23962978
- GNA1: conditional, systematic mutation set, elevated temperature (37°C), high confidence candidate PMID:23962978
- GPI13: conditional, systematic mutation set, elevated temperature (37°C), high confidence candidate PMID:23962978
- GPI19: conditional, systematic mutation set, elevated temperature (37°C), high confidence candidate PMID:23962978
- GSF2: null, systematic mutation set PMID:23962978
- HHF2: null, systematic mutation set PMID:23962978
- HHT2 (histone H3): null, systematic mutation set PMID:23962978
- HMI1: null, systematic mutation set PMID:23962978
- HOB2: null, systematic mutation set PMID:23962978
- HRP1: conditional, systematic mutation set, elevated temperature (37°C), high confidence candidate PMID:23962978
- HRT3: null, systematic mutation set PMID:23962978
- HTS1: conditional, systematic mutation set, elevated temperature (37°C), high confidence candidate PMID:23962978
- HYP2: conditional, systematic mutation set, elevated temperature (37°C) PMID:23962978
- ILS1: conditional, systematic mutation set, elevated temperature (37°C) PMID:23962978
- IMP4: conditional, systematic mutation set, elevated temperature (37°C) PMID:23962978
- IOC2: null, systematic mutation set PMID:23962978
- ISR1: null, systematic mutation set PMID:23962978
- KAP95: conditional, systematic mutation set, elevated temperature (37°C) PMID:23962978; conditional, systematic mutation set, elevated temperature (37°C), high confidence candidate PMID:23962978
- KAR2: conditional, systematic mutation set, elevated temperature (37°C), high confidence candidate PMID:23962978
- KRE5: conditional, systematic mutation set, elevated temperature (37°C), high confidence candidate PMID:23962978
- KRR1: conditional, systematic mutation set, elevated temperature (37°C) PMID:23962978
- LCB1: conditional, systematic mutation set, elevated temperature (37°C) PMID:23962978
- LCB2: conditional, systematic mutation set, elevated temperature (37°C) PMID:23962978
- MAK11: conditional, systematic mutation set, elevated temperature (37°C), high confidence candidate PMID:23962978
- MAK21: conditional, systematic mutation set, elevated temperature (37°C), high confidence candidate PMID:23962978
- MCM3: conditional, systematic mutation set, elevated temperature (37°C) PMID:23962978
- MED1: null, systematic mutation set PMID:23962978
- MED4: conditional, systematic mutation set, elevated temperature (37°C) PMID:23962978
- MED6: conditional, systematic mutation set, elevated temperature (37°C) PMID:23962978
- MED7 (mediator complex subunit MED7): conditional, systematic mutation set, elevated temperature (37°C) PMID:23962978
- MED8: conditional, systematic mutation set, elevated temperature (37°C), high confidence candidate PMID:23962978
- MET30: conditional, systematic mutation set, elevated temperature (37°C) PMID:23962978
- MEX67: conditional, systematic mutation set, elevated temperature (37°C) PMID:23962978
- MOB2: conditional, systematic mutation set, elevated temperature (37°C), high confidence candidate PMID:23962978
- MOT1: conditional, systematic mutation set, elevated temperature (37°C), high confidence candidate PMID:23962978
- MSH2 (mismatch repair ATPase MSH2): null, systematic mutation set PMID:23962978
- MSS18: null, systematic mutation set PMID:23962978
- MSS4: conditional, systematic mutation set, elevated temperature (37°C), high confidence candidate PMID:23962978
- MYO2: conditional, systematic mutation set, elevated temperature (37°C), high confidence candidate PMID:23962978
- NAB3 (Nab3p): conditional, systematic mutation set, elevated temperature (37°C) PMID:23962978
- NIP7: conditional, systematic mutation set, elevated temperature (37°C) PMID:23962978
- NMT1: conditional, systematic mutation set, elevated temperature (37°C) PMID:23962978
- NOP2: conditional, systematic mutation set, elevated temperature (37°C), high confidence candidate PMID:23962978
- NSE5: conditional, systematic mutation set, elevated temperature (37°C) PMID:23962978; conditional, systematic mutation set, elevated temperature (37°C), high confidence candidate PMID:23962978
- NUP145: conditional, systematic mutation set, elevated temperature (37°C), high confidence candidate PMID:23962978
- NUP159 (FG-nucleoporin NUP159): conditional, systematic mutation set, elevated temperature (37°C) PMID:23962978
- NUT2: conditional, systematic mutation set, elevated temperature (37°C) PMID:23962978
- OLE1: conditional, systematic mutation set, elevated temperature (37°C) PMID:23962978
- OST3: null, systematic mutation set PMID:23962978
- OST5: null, systematic mutation set PMID:23962978
- PAH1: null, systematic mutation set PMID:23962978
- PAM18: conditional, systematic mutation set, elevated temperature (37°C) PMID:23962978
- PCF11: conditional, systematic mutation set, elevated temperature (37°C), high confidence candidate PMID:23962978
- PDS5: conditional, systematic mutation set, elevated temperature (37°C) PMID:23962978
- PET122: null, systematic mutation set PMID:23962978
- PFY1: conditional, systematic mutation set, elevated temperature (37°C), high confidence candidate PMID:23962978
- PML39: null, systematic mutation set PMID:23962978
- PMT2: null, systematic mutation set PMID:23962978
- POB3: conditional, classical genetics, elevated temperature (37°C), significantly smaller, condensed round nucleoli PMID:23962978; conditional, systematic mutation set, elevated temperature (37°C), high confidence candidate PMID:23962978
- PRP4 (U4/U6-U5 snRNP complex subunit PRP4): conditional, systematic mutation set, elevated temperature (37°C), high confidence candidate PMID:23962978
- PRP5: conditional, systematic mutation set, elevated temperature (37°C), high confidence candidate PMID:23962978
- PRP9: conditional, systematic mutation set, elevated temperature (37°C) PMID:23962978
- PRT1: conditional, systematic mutation set, elevated temperature (37°C) PMID:23962978
- QRI1: conditional, systematic mutation set, elevated temperature (37°C), high confidence candidate PMID:23962978
- RAT1: conditional, systematic mutation set, elevated temperature (37°C), high confidence candidate PMID:23962978
- RDS3: conditional, systematic mutation set, elevated temperature (37°C) PMID:23962978
- RET2: conditional, systematic mutation set, elevated temperature (37°C) PMID:23962978
- RET3: conditional, systematic mutation set, elevated temperature (37°C) PMID:23962978
- REX3: null, systematic mutation set PMID:23962978
- RIA1: conditional, systematic mutation set, elevated temperature (37°C), high confidence candidate PMID:23962978
- RIM11: null, systematic mutation set PMID:23962978
- RIO2 (protein kinase RIO2): conditional, systematic mutation set, elevated temperature (37°C) PMID:23962978
- RNA1: conditional, systematic mutation set, elevated temperature (37°C), high confidence candidate PMID:23962978
- RNA15 (Rna15p): conditional, systematic mutation set, elevated temperature (37°C) PMID:23962978
- RPA190: conditional, systematic mutation set, elevated temperature (37°C), high confidence candidate PMID:23962978
- RPC40: conditional, systematic mutation set, elevated temperature (37°C) PMID:23962978
- RPG1 (translation initiation factor eIF3 core subunit a): conditional, systematic mutation set, elevated temperature (37°C), high confidence candidate PMID:23962978
- RPL16B: null, systematic mutation set PMID:23962978
- RPS23B: null, systematic mutation set PMID:23962978
- RRN3: conditional, systematic mutation set, elevated temperature (37°C) PMID:23962978
- RSC8 (Rsc8p): conditional, systematic mutation set, elevated temperature (37°C), high confidence candidate PMID:23962978
- RSE1: conditional, systematic mutation set, elevated temperature (37°C) PMID:23962978; conditional, systematic mutation set, elevated temperature (37°C), high confidence candidate PMID:23962978
- SAS3: null, systematic mutation set PMID:23962978
- SDO1: conditional, systematic mutation set, elevated temperature (37°C), high confidence candidate PMID:23962978
- SEC1: conditional, systematic mutation set, elevated temperature (37°C) PMID:23962978
- SEC10: conditional, systematic mutation set, elevated temperature (37°C) PMID:23962978
- SEC11: conditional, systematic mutation set, elevated temperature (37°C) PMID:23962978
- SEC12: conditional, systematic mutation set, elevated temperature (37°C), high confidence candidate PMID:23962978
- SEC13: conditional, systematic mutation set, elevated temperature (37°C) PMID:23962978
- SEC14: conditional, systematic mutation set, elevated temperature (37°C) PMID:23962978
- SEC15: conditional, systematic mutation set, elevated temperature (37°C) PMID:23962978
- SEC16: conditional, systematic mutation set, elevated temperature (37°C), high confidence candidate PMID:23962978
- SEC17: conditional, systematic mutation set, elevated temperature (37°C) PMID:23962978
- SEC18: conditional, systematic mutation set, elevated temperature (37°C) PMID:23962978
- SEC20: conditional, systematic mutation set, elevated temperature (37°C) PMID:23962978
- SEC22: conditional, systematic mutation set, elevated temperature (37°C) PMID:23962978
- SEC23: conditional, systematic mutation set, elevated temperature (37°C), high confidence candidate PMID:23962978
- SEC24: conditional, systematic mutation set, elevated temperature (37°C), high confidence candidate PMID:23962978
- SEC26: conditional, systematic mutation set, elevated temperature (37°C), high confidence candidate PMID:23962978
- SEC27: conditional, systematic mutation set, elevated temperature (37°C) PMID:23962978
- SEC31: conditional, systematic mutation set, elevated temperature (37°C) PMID:23962978
- SEC39: conditional, systematic mutation set, elevated temperature (37°C), high confidence candidate PMID:23962978
- SEC4: conditional, systematic mutation set, elevated temperature (37°C), high confidence candidate PMID:23962978
- SEC5: conditional, systematic mutation set, elevated temperature (37°C) PMID:23962978
- SEC53: conditional, systematic mutation set, elevated temperature (37°C) PMID:23962978
- SEC59: conditional, systematic mutation set, elevated temperature (37°C) PMID:23962978
- SEC6: conditional, systematic mutation set, elevated temperature (37°C) PMID:23962978
- SEC62: conditional, systematic mutation set, elevated temperature (37°C) PMID:23962978
- SEC63: conditional, systematic mutation set, elevated temperature (37°C) PMID:23962978
- SEC65: conditional, systematic mutation set, elevated temperature (37°C) PMID:23962978
- SEC7: conditional, systematic mutation set, elevated temperature (37°C) PMID:23962978
- SEC8: conditional, systematic mutation set, elevated temperature (37°C), high confidence candidate PMID:23962978
- SED5: conditional, systematic mutation set, elevated temperature (37°C) PMID:23962978
- SEN1 (DNA/RNA helicase SEN1): conditional, systematic mutation set, elevated temperature (37°C), high confidence candidate PMID:23962978
- SEN2: conditional, systematic mutation set, elevated temperature (37°C) PMID:23962978
- SFH1: conditional, systematic mutation set, elevated temperature (37°C), high confidence candidate PMID:23962978
- SFT1: conditional, systematic mutation set, elevated temperature (37°C) PMID:23962978
- SGF73: null, systematic mutation set PMID:23962978
- SGV1 (cyclin-dependent serine/threonine protein kinase SGV1): conditional, systematic mutation set, elevated temperature (37°C), high confidence candidate PMID:23962978
- SLX4: null, systematic mutation set PMID:23962978
- SLY1 (syntaxin-binding protein): conditional, systematic mutation set, elevated temperature (37°C), high confidence candidate PMID:23962978
- SNF5: null, systematic mutation set PMID:23962978
- SNU114: conditional, systematic mutation set, elevated temperature (37°C) PMID:23962978
- SPC105: conditional, systematic mutation set, elevated temperature (37°C) PMID:23962978
- SPN1: conditional, systematic mutation set, elevated temperature (37°C), high confidence candidate PMID:23962978
- SPO1: null, systematic mutation set PMID:23962978
- SPT14: conditional, systematic mutation set, elevated temperature (37°C) PMID:23962978
- SPT16: conditional, classical genetics, elevated temperature (37°C), significantly smaller, condensed round nucleoli PMID:23962978; conditional, systematic mutation set, elevated temperature (37°C), high confidence candidate PMID:23962978
- SRM1: conditional, systematic mutation set, elevated temperature (37°C), high confidence candidate PMID:23962978
- SRP101: conditional, systematic mutation set, elevated temperature (37°C) PMID:23962978
- SRP102 (Signal recognition particle receptor subunit beta): conditional, systematic mutation set, elevated temperature (37°C) PMID:23962978
- SSC1: conditional, systematic mutation set, elevated temperature (37°C), high confidence candidate PMID:23962978
- SSU72: conditional, systematic mutation set, elevated temperature (37°C) PMID:23962978
- STT4: conditional, systematic mutation set, elevated temperature (37°C), high confidence candidate PMID:23962978
- SUB2: conditional, systematic mutation set, elevated temperature (37°C), high confidence candidate PMID:23962978
- SUL2: null, systematic mutation set PMID:23962978
- SUP35: conditional, systematic mutation set, elevated temperature (37°C) PMID:23962978
- SUP45: conditional, systematic mutation set, elevated temperature (37°C), high confidence candidate PMID:23962978
- SWS2: null, systematic mutation set PMID:23962978
- SYS1: null, systematic mutation set PMID:23962978
- TAF1: conditional, systematic mutation set, elevated temperature (37°C), high confidence candidate PMID:23962978
- TAF11: conditional, systematic mutation set, elevated temperature (37°C) PMID:23962978
- TAF12: conditional, systematic mutation set, elevated temperature (37°C), high confidence candidate PMID:23962978
- TAF13 (Taf13p): conditional, systematic mutation set, elevated temperature (37°C), high confidence candidate PMID:23962978
- TAF4: conditional, systematic mutation set, elevated temperature (37°C) PMID:23962978
- TAF5: conditional, systematic mutation set, elevated temperature (37°C), high confidence candidate PMID:23962978
- TAF6 (TATA-binding protein-associated factor TAF6): conditional, systematic mutation set, elevated temperature (37°C) PMID:23962978
- TAF7: conditional, systematic mutation set, elevated temperature (37°C) PMID:23962978
- TAF8: conditional, systematic mutation set, elevated temperature (37°C) PMID:23962978
- TAF9: conditional, systematic mutation set, elevated temperature (37°C) PMID:23962978
- TAZ1: null, systematic mutation set PMID:23962978
- TCB2: null, systematic mutation set PMID:23962978
- TCP1: conditional, systematic mutation set, elevated temperature (37°C) PMID:23962978
- TDA4: null, systematic mutation set PMID:23962978
- TFA2: conditional, systematic mutation set, elevated temperature (37°C) PMID:23962978
- THI21: null, systematic mutation set PMID:23962978
- THI22: null, systematic mutation set PMID:23962978
- THP2: null, systematic mutation set PMID:23962978
- TIF6: conditional, systematic mutation set, elevated temperature (37°C), high confidence candidate PMID:23962978
- TIM44: conditional, systematic mutation set, elevated temperature (37°C), high confidence candidate PMID:23962978
- TIP20: conditional, systematic mutation set, elevated temperature (37°C), high confidence candidate PMID:23962978
- TPI1: conditional, systematic mutation set, elevated temperature (37°C) PMID:23962978
- TPM1: null, systematic mutation set PMID:23962978
- TSC11: conditional, systematic mutation set, elevated temperature (37°C) PMID:23962978
- TSC3: null, systematic mutation set PMID:23962978
- UBP13: null, systematic mutation set PMID:23962978
- UFE1 (Ufe1p): conditional, systematic mutation set, elevated temperature (37°C), high confidence candidate PMID:23962978
- URA6: conditional, systematic mutation set, elevated temperature (37°C), high confidence candidate PMID:23962978
- USE1: conditional, systematic mutation set, elevated temperature (37°C) PMID:23962978
- USO1: conditional, systematic mutation set, elevated temperature (37°C) PMID:23962978
- VAC7: null, systematic mutation set PMID:23962978
- VPS41: null, systematic mutation set PMID:23962978
- VTI1: conditional, systematic mutation set, elevated temperature (37°C), high confidence candidate PMID:23962978
- YHC1: conditional, systematic mutation set, elevated temperature (37°C), high confidence candidate PMID:23962978
- YIF1: conditional, systematic mutation set, elevated temperature (37°C) PMID:23962978
- YIP1: conditional, systematic mutation set, elevated temperature (37°C), high confidence candidate PMID:23962978
- YIP3: null, systematic mutation set PMID:23962978
- YNL040W: null, systematic mutation set PMID:23962978
- YNL046W: null, systematic mutation set PMID:23962978
- YNL115C: null, systematic mutation set PMID:23962978
- YPR127W: null, systematic mutation set PMID:23962978
- YPR147C (bifunctional triacylglycerol lipase/ester hydrolase): null, systematic mutation set PMID:23962978
- YPT1: conditional, systematic mutation set, elevated temperature (37°C) PMID:23962978
- YPT32: null, classical genetics, significant reduction in nucleolar volume and surface area with minor effect on nuclear volume and s PMID:37994551
- YPT6: null, systematic mutation set PMID:23962978; null, classical genetics, significant reduction in nucleolar volume and surface area with minor effect on nuclear volume and s PMID:37994551
- ZRT2: null, systematic mutation set PMID:23962978
